Organism: Homo sapiens
Source: miEAA, GO Annotations mature

microRNAs (1):
- hsa-miR-21-5p

microRNA set: positive regulation of keratinocyte proliferation (GO:0010838)
